# menaquinone biosynthetic process

Organism: Arabidopsis thaliana
Source: Gene Ontology annotations
Aspect: biological process
Evidence codes: IBA biological aspect of ancestor; IEA electronic annotation

The chemical reactions and pathways resulting in the formation of any of the menaquinones. Structurally, menaquinones consist of a methylated naphthoquinone ring structure and side chains composed of a variable number of unsaturated isoprenoid residues. Menaquinones that have vitamin K activity and are known as vitamin K2.

Genes annotated directly (2):
- ECHID (enoyl-CoA hydratase/isomerase D): involved in, IEA; IBA
- PHYLLO (2-oxoglutarate decarboxylase/hydro-lyase/magnesium ion-binding protein): involved in, IEA

Identifier: GO:0009234
Synonyms: menaquinone anabolism; menaquinone biosynthesis; menaquinone formation; menaquinone synthesis; menatetrenone biosynthesis; menatetrenone biosynthetic process
Parent terms: is a menaquinone metabolic process; is a ketone biosynthetic process
